Organism: Homo sapiens
Source: ChEA3, GTEx co-expression library
Content: the 300 genes whose expression follows the factor's most closely across GTEx samples

Co-expressed genes (300):
CASP4, CTBS, IRAK4, XRN2, GDAP2, SRBD1, COP1, RAB27A, CMTM6, IL10RB, ALPK1, HAUS4, RAB3D, PRELID1, LRRC57, TLR1, AP5B1, MAPK14, GTF2B, RNF149, BIN3, RAB43, EDEM2, VIM-AS1, YIPF1,
ERP44, MCMBP, MSRB1, CAP1, PIGB, IL17RA, CLIC1, RP2, MPPE1, H3-3A, FCGR2A, NMI, TSEN34, MYD88, NSUN3, TMEM179B, TIRAP, IFNAR1, AGTRAP, MKNK1, AQP9, ZNF230, STX11, TLR8, KIAA0040,
NAIP, ARL11, RAB8A, DNAJC3, MKNK1-AS1, PYGL, PLP2, SLC31A2, CSF2RA, GRAMD1A, TPK1, RAB32, CXorf38, PGS1, NRBF2, LITAF, RASGRP4, SIRPB2, SIGLEC9, TXNDC12, ATP6V0E1, HCK, HRH2, RNF135, NLRC4,
ALOX5, ADGRE2, FPR1, NUMB, TRIP4, FPR2, TBXAS1, TNFRSF10C, IL18RAP, LRP10, TMPPE, C5AR2, ABHD13, TRIM21, IGSF6, NLRP12, ENTPD7, LILRB3, FCER1G, PELATON, C14orf93, NCF2, CKLF, FRAT2, CNN2,
IRF2, RARA-AS1, TLR2, USP15, PEAK3, ATG7, GPR141, TLR5, PTAFR, NAMPT, MXD3, CLP1, LILRA6, DHRS13, CHIC2, SECTM1, SHKBP1, CSF3R, FCGR1BP, CLEC4E, B9D2, SCYL3, IFITM2, DOK3, FADD,
ALPL, APBB1IP, CLEC4A, MCTP2, VMA12, BAZ1A, PLBD1, RGS19, VASP, SP110, SLC22A4, ARHGDIB, FAM157A, IRAK3, FGR, PTPN2, CEACAM4, VTI1A, SELPLG, ELF1, TNFSF13B, CSF2RB, PSMD6-AS2, TREML2, CPPED1,
STXBP2, PIAS1, GCA, NADK, CARD8-AS1, RFT1, ZNF800, CIDEB, TRIM27, SPI1, SIRPB1, NFE2, PIK3CD-AS1, SLC30A6, CXCR1, FBXO38, P2RY13, USB1, PIK3CG, ARPC5, OSCAR, EVI2B, DHX8, IL18R1, VSIR,
BST1, S1PR4, ST20, LYN, RGS18, TLR6, NCF4-AS1, FUT7, KCNE1, CARD6, LINC01270, OS9, PIRAT1, TIPE2, C19orf38, NCF4, SELL, C16orf54, CXCR2, TOR1A, LIPN, FLOT2, LINC02285, ALOX5AP, SLA,
ZNF852, SERPINE3, ATP11B, SLC12A9, CYB5R4, C1orf162, LY96, IMPDH1, NFAM1, GMFG, BMX, RHOG, CLEC4D, FFAR2, ISY1, ABHD5, PPP1R3D, PGGT1B, CYTH4, LILRA2, LINC01271, MILR1, RSBN1, APOBEC3A, DHRS12,
RIN3, KCNE3, STK17B, LILRA5, PYCARD, NSUN7, ORMDL2, SAMSN1, TRIM25, ZNF701, SDF2, RPS6KA1, LRRC25, SNAP23, CD300LF, XKR8, CDC42SE1, TLR4, TNFRSF1A, XPO6, CD53, PPP1R18, GMIP, SRPK1, FRAT1,
TMEM187, DNAJC1, TCEA2, AOAH-IT1, BIN2, TYROBP, IQGAP1, MR1, C6orf47, MEFV, OTULINL, POLD3, ZNF586, CCR1, CR1, ARPC1B, HCG27, CYBC1, NUDT16L2P, LCP1, BRMS1, ADGRE5, CSGALNACT2, CASP8, IGFLR1,
KIAA0825, SIGLEC7, CFLAR-AS1, IFNAR2, GAPT, NKAP, PIGBOS1, KCNJ15, IFNGR2, TMEM185B, LINC00937, TINF2, RGL4, ZDHHC12, FCGR1A, ZNF467, PDK3, CCNDBP1, GPR65, HPSE, C3orf86P, ERICH1, PPCDC, HCLS1, ITGAM

Transcription factor: ATF6 (activating transcription factor 6)
